# LEUKOENCEPHALOPATHY, PROGRESSIVE, INFANTILE-ONSET, WITH OR WITHOUT DEAFNESS

Organism: Homo sapiens
Source: Rat Genome Database disease ontology annotations
Evidence codes: IAGP association of genotype and phenotype

This disease is an autosomal recessive complex neurodegenerative disorder with onset of symptoms in infancy or early childhood. Affected individuals show episodic regression with progressive motor deterioration resulting in spastic tetraplegia and loss of ambulation, as well as impaired intellectual development with poor or absent speech. Brain imaging shows deep white matter abnormalities consistent with a progressive leukoencephalopathy. Laboratory studies show increased serum lactate and deficiencies of mitochondrial respiratory chain complexes, consistent with global mitochondrial dysfunction.

Genes annotated directly (1):
- KARS1 (lysyl-tRNA synthetase 1): IAGP from ClinVar; IAGP from OMIM; IAGP from ClinVar PMID:23596069; 2 more

Identifier: DOID:9000305
Synonyms: LEPID
Parent terms: is a Leukoencephalopathies; is a Deafness
